# generalized dystonia

Organism: Homo sapiens
Source: Alliance of Genome Resources disease annotations
Evidence codes: IEA electronic annotation

A dystonia that affects most or all of the body.

Associated genes (1):
- CACNA1A (calcium voltage-gated channel subunit alpha1 A): implicated via orthology, IEA based on Cacna1a (Mmu)

Further genes annotated to more specific terms (7):
TOR1A, TOR2A, THAP1, TOR1B, HPCA, TUBB4A, TOR3A

Identifier: DOID:0050835
Synonyms: fragments of torsion dystonia; idiopathic familial dystonia; idiopathic non-familial dystonia; symptomatic torsion dystonia
Parent terms: is a dystonia
Child terms with annotated genes: Dystonia Musculorum Deformans (7)
